holoprosencephaly 9
Xenopus tropicalis, Alliance of Genome Resources disease annotations

A holoprosencephaly that has material basis in heterozygous mutation in the GLI2 gene on chromosome 2q14.

Identifier: DOID:0110873
Synonyms: HOLOPROSENCEPHALY WITH MICROPHTHALMIA AND FIRST BRANCHIAL ARCH ANOMALIES; HPE9; Pituitary Anomalies with Holoprosencephaly-Like Features
Parent terms: is a autosomal dominant disease; is a polydactyly; is a holoprosencephaly; is a hypopituitarism
Evidence codes: IEA electronic annotation

Associated genes (1):
- gli2 (GLI family zinc finger 2): implicated via orthology, IEA based on GLI2 (Hsa)
